Organism: Homo sapiens
Source: Harmonizome dataset Phosphosite Textmining Biological Term Annotations
Set type: biological term
Association: protein-biological term associations by occurrence of biological term in abstracts of publications describing phosphosite on protein
Measurement: association by text-mining

Genes (254):
PRKD1 IGFBP3 VASP SGK1 G6PD TIE1 LTA4H CSF2RB TGFBR1 PREX1 STAT5A PLCB3 S1PR1 H2AX MYLK BAD TAL1 RPS6 TPM1 SDC1 PIP5K1C FYN FGFR1 DOK2 CIB1
SERPINF1 GIT1 PDZK1 PLEKHG5 CTNND1 STAT3 FHOD1 RPL13A ANTXR2 RET DAB1 CFL1 CBL DNM1L GCH1 OCLN CAV2 CDH5 CHUK DAB2IP ECE1 EPHA2 H3C1 PRKCQ SP3
EPRS1 DAB2 INSR RPS6KA1 PRDX6 TSC2 PIAS1 VTN G3BP1 H3-3A PAK2 CXCR4 PIK3R1 LIMK2 EIF4E HDAC9 RPS6KA5 SAMSN1 LIMK1 ITGA4 DNM2 WASL PTK2B YES1 HDAC7
MAP2K1 PRKCA ACACB AKT1 ITGB4 FOXO1 IKBKB AQP1 CRYAB FOXC2 SMAD2 PRKAA1 DCBLD2 PDPK1 F11R TRIM28 JAK2 FLNA PAK1 IRS2 TEK MAP2K4 STAT1 FLT4 SELP
GSK3B MAP2K2 OSBP ICAM1 SPHK1 ITGAM MCAM GMFG ID1 CALD1 IRS1 FES PLCG2 GUCY1B1 PAK3 PPP1R16B RELA HNRNPC RAF1 CUL5 NRP1 DPM1 FGFBP1 TRPC6 NFKBIA
VIM CD36 MAPK1 FLT1 PTPN11 PXN CDKN1A BMX BCL2 APP HNRNPL MTOR MAP3K5 PRKAA2 MAF CTNNB1 MAPK8 HSPB1 EGFR HDAC4 ENG PRKCZ MAPT PEAR1 EIF4EBP1
CALM1 MAPK9 NOS3 ERBB2 AKT2 AMOTL2 CAMK2A CD34 KDR ITGB7 CTTN PPP1R9B MYL12B CLDN1 PPP1R12A RDX CEBPB HNRNPK RPS6KB1 ANTXR1 MMP14 STK11 EPHB2 ITGB3 PARP1
HSP90AB1 MET SDC4 PTPN6 PTK2 GSK3A ANXA2 CREB1 PFN1 NOS1 GJA1 PFKFB3 PDGFRA MAPRE3 RAC1 PDGFRB CUX1 TSC1 DAPP1 RPS6KA3 PRKCB SHC1 MAPK7 ATF1 F3
CAV1 IRF2BP2 ARHGDIA PLCG1 MSN VDAC1 PRKCD CLDN2 CDH2 ACACA BRAF ITGB1 EIF2S1 RGCC MAPK14 CDK1 NOX5 ASS1 PTEN MAPRE2 SRC PECAM1 RB1 CDK5 ESR1
SMAD3 PGRMC1 FGF2 NOS2 JUN MYL9 CCND1 TP53 SP1 TRPC3 MAPKAPK2 EP300 SYK RUNX2 STAT5B ACE GAB1 BCAR1 CLDN5 HDAC5 ETS2 TERT PTPRJ PRL JAM2
GOLGA2 MAPK3 JAK1 EZR

Gene list: endothelial
